negative regulation of epithelial to mesenchymal transition
Danio rerio, ZFIN single-gene phenotypes, by affected structure or process

Any process that decreases the rate, frequency, or extent of epithelial to mesenchymal transition. Epithelial to mesenchymal transition where an epithelial cell loses apical/basolateral polarity, severs intercellular adhesive junctions, degrades basement membrane components and becomes a migratory mesenchymal cell.

Identifier: GO:0010719
Parent terms: is a regulation of epithelial to mesenchymal transition; is a negative regulation of cell differentiation; is a negative regulation of multicellular organismal process
Regulates: negatively regulates epithelial to mesenchymal transition
Aspect: biological process

Genes whose perturbation gives this phenotype (1):
- llgl2 (LLGL scribble cell polarity complex component 2): (disrupted) llgl2<to6/to6>; zf166Tg ZDB-PUB-091120-51
